Organism: Caenorhabditis elegans
Source: Gene Ontology annotations
Aspect: biological process
Evidence codes: IGI genetic interaction; IMP mutant phenotype

Genes annotated directly (7):
- cbd-1 (Chitin-binding domain protein cbd-1): involved in, IMP (has input mbk-2; occurs in oocyte) PMID:20971008
- chs-1 (Chitin synthase chs-1): involved in, IMP (has input egg-3; occurs in oocyte) PMID:17869112; IMP (has input egg-4; occurs in oocyte) PMID:19879147; IMP (has input egg-3; occurs in oocyte) PMID:20971008
- egg-1 (LDL receptor repeat-containing protein egg-1): involved in, IGI with egg-2 (has input mbk-2; occurs in oocyte; has input egg-3; occurs in oocyte; has input chs-1) PMID:20971008
- egg-2 (LDL receptor repeat-containing protein egg-2): involved in, IGI with egg-1 (has input mbk-2; occurs in oocyte; has input egg-3; occurs in oocyte; has input chs-1) PMID:20971008
- egg-3 (Protein tyrosine phosphatase-like protein egg-3): involved in, IMP (has input chs-1; occurs in oocyte; has input mbk-2; occurs in oocyte) PMID:17869112; IMP (happens during female meiosis I) PMID:17869113; IMP (has input egg-4; occurs in oocyte) PMID:19879147; IMP (has input egg-4; occurs in oocyte; has input egg-5; occurs in oocyte; has input mbk-2) PMID:19879842
- egg-4 (Inactive protein-tyrosine phosphatase egg-4): involved in, IGI with egg-5 (has input chs-1; occurs in oocyte; has input egg-3; occurs in oocyte; has input mbk-2) PMID:19879147; IGI with egg-5 (occurs in oocyte) PMID:19879842
- egg-5 (Inactive protein-tyrosine phosphatase egg-5): involved in, IGI with egg-4 (has input chs-1; occurs in oocyte; has input egg-3; occurs in oocyte; has input mbk-2) PMID:19879147; IGI with egg-4 (occurs in oocyte) PMID:19879842

GO term: positive regulation of protein localization to cell cortex
Any process that activates or increases the frequency, rate or extent of protein localization to cell cortex.
Identifier: GO:1904778
Synonyms: positive regulation of protein localisation to cell cortex; up regulation of protein localisation to cell cortex; up regulation of protein localization to cell cortex; up-regulation of protein localisation to cell cortex; up-regulation of protein localization to cell cortex; upregulation of protein localisation to cell cortex
Parent terms: is a positive regulation of protein localization to cell periphery; is a regulation of protein localization to cell cortex
Regulates: positively regulates protein localization to cell cortex
